ARTHROGRYPOSIS MULTIPLEX CONGENITA, DISTAL, TYPE IIA
Homo sapiens, DisGeNET, all sources

UMLS: C0220666
Class: Disease or Syndrome

Score 0.3 or more (1):
- PIEZO2 (piezo type mechanosensitive ion channel component 2)

Score 0.1 to 0.3 (3):
- FBN2 (fibrillin 2)
- TNNI2 (troponin I2, fast skeletal type)
- ECEL1 (endothelin converting enzyme like 1)

Score below 0.1, mostly text-mined (11):
- WNK4 (WNK lysine deficient protein kinase 4)
- WNK1 (WNK lysine deficient protein kinase 1)
- KLHL3 (kelch like family member 3)
- REN (renin)
- SLC12A3 (solute carrier family 12 member 3)
- KCNJ1 (potassium inwardly rectifying channel subfamily J member 1)
- SLC12A2 (solute carrier family 12 member 2)
- PHA2A (Pseudohypoaldosteronism type II (gene A))
- CUL3 (cullin 3)
- CLDN8 (claudin 8)
- OSR1 (odd-skipped related transcription factor 1)
